MED21
Homo sapiens, miEAA, miRTarBase mature

microRNAs (40):
- hsa-miR-1278
- hsa-miR-192-5p
- hsa-miR-193a-3p
- hsa-miR-193b-3p
- hsa-miR-19a-5p
- hsa-miR-19b-1-5p
- hsa-miR-19b-2-5p
- hsa-miR-2052
- hsa-miR-215-5p
- hsa-miR-3148
- hsa-miR-3190-3p
- hsa-miR-3190-5p
- hsa-miR-323b-3p
- hsa-miR-377-5p
- hsa-miR-3926
- hsa-miR-4307
- hsa-miR-431-5p
- hsa-miR-4318
- hsa-miR-4511
- hsa-miR-510-3p
- hsa-miR-526b-5p
- hsa-miR-548av-5p
- hsa-miR-548az-5p
- hsa-miR-548k
- hsa-miR-548n
- hsa-miR-548s
- hsa-miR-548t-5p
- hsa-miR-579-3p
- hsa-miR-6086
- hsa-miR-6124
- hsa-miR-642a-5p
- hsa-miR-655-5p
- hsa-miR-664b-3p
- hsa-miR-6759-3p
- hsa-miR-6833-5p
- hsa-miR-7114-5p
- hsa-miR-8054
- hsa-miR-889-3p
- hsa-miR-892b
- hsa-miR-93-5p
